# Allergic conjunctivitis

Organism: Homo sapiens
Source: Human Phenotype Ontology gene annotations

Allergic Conjunctivitis is an allergic inflammation of the conjunctiva.

Genes with this phenotype in their diseases (1):
- HPD (4-hydroxyphenylpyruvate dioxygenase): Tyrosinemia type 3 (ORPHA:69723, occasional)

Identifier: HP:0007879
Parent terms: is a Conjunctivitis; is a Allergy
